Splat_416, allen brain
Homo sapiens, Human Reference Atlas ASCT+B tables

Located in: gray matter of forebrain
Organ: allen brain
References: Siletti, Kimberly et al. 2022. "Transcriptomic diversity of cell types across the adult human brain." bioRxiv. https://doi.org/10.1101/2022.10.12.511898; https://doi.org/10.1101/2022.10.12.511898

Gene markers (3):
DIRAS3, HMX3, ISL1
